PMID18078750C1b
Homo sapiens, Probes & Drugs

Targets (4):
- CPA1 (carboxypeptidase A1): inhibitor; biochemical pActivity 6.51
- MME (membrane metalloendopeptidase): inhibitor; biochemical pActivity 8.89
- ACE (angiotensin I converting enzyme): biochemical pActivity 6.28
- ACE2 (angiotensin converting enzyme 2): biochemical pActivity 6.16
